L-serine metabolic process
Schizosaccharomyces pombe, Gene Ontology annotations

The chemical reactions and pathways involving L-serine, the L-enantiomer of serine, i.e. (2S)-2-amino-3-hydroxypropanoic acid.

Identifier: GO:0006563
Synonyms: L-serine metabolism
Parent terms: is a proteinogenic amino acid metabolic process
Child terms with annotated genes: L-serine biosynthetic process (3)
Aspect: biological process
Evidence codes: ISS sequence or structural similarity

Genes annotated directly (2):
- ser2 (phosphoserine phosphatase Ser2): involved in, ISS
- shm1 (serine hydroxymethyltransferase): involved in, ISS

Further genes annotated to more specific terms (2):
ser1, ser3
